Organism: Mus musculus
Source: Enrichr library MGI Mammalian Phenotype Level 4 2024
Set type: genes associated with a phenotype
Resource: http://www.informatics.jax.org/

Genes (112):
Pgm3, Lhx2, Myb, Bpgm, Ahsp, Ppp1r15a, Hmgb3, Nfe2l1, Runx1, Picalm, Epb41, Rb1, St6galnac2, Hbb, Spta1, Prkab1, Rps7, Atp4a, Fech, THUMPD3-AS1, Ccne1, Eif2ak1, Il6st, Relb, Klf13,
Sp3, Tal1, Tmcc2, Lcn2, Slc20a1, Mir451a, Nmnat3, Wdr1, Exoc6, Klf1, Son, Kitl, Slc19a1, Safb, Pou2f1, Egr1, Epor, Pklr, Blm, Sos1, Icam4, Uros, Fancd2, Inpp5d, Hoxb6,
Jak3, Ptpn2, Kat6a, Mapk14, Tfrc, Prdx2, Lrfn2, Irf8, Pknox1, Cdk5rap2, Tcea1, Spi1, Cdc25a, Pik3r1, Tmod3, Ulk1, Hlx, Dido1, TMEM14B, Cdk5rap3, Rasa3, Slc19a2, Jarid2, Cpeb4, Arid3a,
Ncor1, Chd2, Mims2, Vhl, Jmjd6, Senp1, Rapgef2, Cd47, Ifng, Flvcr1, Etv6, Zfpm1, Ptprc, Ccbe1, Samd9l, Lig1, Jak2, Ar, Mir144, Nprl2, Ank1, Mcm3, Pim1, Bcl11a, Epo,
Tgfbr2, Tpi1, Steap3, Gata1, Nfkbia, Ikzf1, Brd1, Gfi1b, Katnb1, Rnh1, Hk1, Dnase2a

Set: Abnormal Erythropoiesis MP:0000245
